# GCM1 (GCM transcription factor 1)

Organism: Homo sapiens
Source: DoRothEA, low-confidence levels D and E
Confidence scale: A (highest, curated) to E (lowest, predicted from motifs or co-expression)

Confidence E, positive mode of regulation (417):
A1BG, ABCB8, ABCC11, ACADM, ACAP3, ADAM18, ADAP2, ADIPOR1, ADRA1D, ADRA2C, AFG2B, AK3, AKAP7, ALKAL2, ALKBH8, AMPD1, ANKRD18A, ANO7, ANO9, ANXA8L1, AOPEP, APLP1, APOBEC3B, ARAP1, ARHGAP33,
ARHGEF10, ARHGEF10L, ARPIN, ASB3, ATAD3B, ATP13A2, ATP2B3, ATP8A2, BAALC, BAIAP2, BASP1, BAZ2A, BNC1, BOLA2B, BRAT1, BRMS1, BTBD3, BTG1, C1GALT1, C2, C4orf46, CABLES2, CABS1, CAMK2B, CARD19,
CARMIL3, CASTOR1, CCDC137, CCDC160, CCDC88B, CCNG2, CCNO, CCR7, CD59, CDKL1, CELF1, CENPU, CEP68, CERCAM, CERS4, CFAP210, CFLAR, CHKB, CHRM1, CHTF18, CHUK, CLCN7, CNGA1, COL4A6, COPZ2,
CORO6, CRHR2, CRTC3, CSN3, CTSE, CXXC1, DCTD, DEDD, DEPDC1, DFFA, DHCR24, DHPS, DHRS1, DHRS13, DHRS7B, DIAPH2, DIAPH3, DIP2A, DLG4, DLK1, DNAAF5, DNAH3, DNAJC6, DNLZ, DNTTIP1,
DOCK2, DOCK3, DOCK6, DOCK9, DRAXIN, DUSP7, ECHDC1, EFCAB3, EGR1, ELMO2, ELOVL5, ELOVL6, EMILIN1, ENDOG, ENTHD1, ENY2, EPDR1, EPHA8, EPHX3, EPS8L2, ERCC4, ERLEC1, ERVFRD-1, ERVW-1, EVA1C,
EVI5L, F10, FAM163A, FAM167A, FAM184B, FBXL20, FES, FGF17, FGGY, GAL3ST3, GARNL3, GBA2, GLS, GNB2, GNGT1, GOLGA7B, GPLD1, GPT, GRPEL2, H3-4, HAS1, HCAR1, HELT, HES7, HHEX,
HIGD1B, HIPK2, HOMER3, HSD3B7, HSPB1, HSPE1, HSPE1-MOB4, IBA57, IFFO2, IFT88, IGDCC3, IGFBP2, IL18R1, IL32, INAVA, IPO11, IQCE, ITGA7, ITPRIP, JAM2, JMJD7, JMJD7-PLA2G4B, KALRN, KCNIP3, KCNK13,
KCNQ4, KCTD7, KIAA0319, KIAA1614, KIRREL2, KLHL23, KLHL4, KRT7, LAMA5, LASP1, LDB3, LDLRAD3, LIN54, LIN7A, LINS1, LMF1, LMO7, LMTK3, LRRK1, LRTM2, LSMEM1, LTB4R, LYN, LZTS1, MAD2L2,
MAOA, MAPK6, MAPRE2, MARK4, MBP, MEIS1, METRNL, MFAP1, MFAP2, MFSD2A, MGAT3, MGLL, MIB2, MINK1, MKNK1, MMP9, MMRN1, MNX1, MOB2, MOB3C, MOSPD1, MPC1L, MPP1, MRNIP, MROH1,
MROH2B, MRPS16, MYLK3, MYO15A, NCALD, NDST2, NDUFAF5, NEO1, NKAIN2, NME4, NPIPA3, NPIPB6, NPIPB9, NPL, NPR1, NRARP, NSMF, NXN, OAZ1, OR2T12, OR56A3, OSBPL6, OXLD1, OXT, PACC1,
PACSIN1, PCBD2, PDCD1, PDCD2, PDE4A, PDE4D, PDE6H, PDLIM2, PDLIM7, PDZRN4, PEMT, PFKP, PGF, PHOSPHO2, PIEZO1, PIGT, PIK3CD, PINK1, PJVK, PKD1, PKD1L2, PKMYT1, PLEKHD1, PLEKHM1, PLPPR3,
PLXNB1, POP1, PPP2R2C, PRDM6, PRDM8, PRKCH, PRKRA, PRR27, PRSS3, PSMC4, PTPA, PTPN21, PTPN3, PYGO1, QRICH1, RAB11FIP5, RABGEF1, RAI14, RASGRF1, RBBP8, RGP1, RGS6, RIDA, RIN3, RNF44,
RPL30, RPL37, RPS10, RPS10-NUDT3, RPS2, RPS27, RPTOR, RPUSD1, RSPO4, RTN1, RUNX1, RUNX1T1, RUNX3, SCN4B, SCNN1G, SCRN1, SCTR, SDC1, SEL1L, SH3GLB2, SH3TC1, SINHCAF, SLC12A6, SLC16A1, SLC1A1,
SLC24A1, SLC25A23, SLC25A24, SLC25A34, SLC2A11, SLC39A3, SLC45A1, SLC6A7, SLC6A9, SLC71A1, SLU7, SMDT1, SMG9, SMIM8, SMUG1, SPAM1, SPEG, SPIN1, SPOCK1, SPPL2B, SPTAN1, SRSF6, ST6GAL1, ST6GALNAC4, STC2,
SWT1, SYN3, SYT6, TACC3, TAF6L, TBX3, TBXAS1, TCAF2, TCF24, TES, TET2, TFAP2E, TH, THSD4, THSD7B, TLDC2, TLX3, TM7SF3, TMC4, TMED2, TMEM114, TMEM129, TMEM130, TMEM45B, TMEM63B,
TMEM63C, TMEM9, TNK1, TRIM3, TRMT1L, TRPS1, TTC17, UBE2G2, UBTF, UBXN8, UNCX, UQCC4, USP9Y, VEGFB, VLDLR, WDR27, WDR87, WFDC3, WNT2B, WSB2, WWC2, YES1, ZBTB1, ZC3H10, ZDHHC5,
ZGPAT, ZKSCAN5, ZNF124, ZNF267, ZNF407, ZNF438, ZNF469, ZNF516, ZNF577, ZNF597, ZNF600, ZNF667, ZNF761, ZNF845, ZPBP, ZSCAN20, ZSCAN25
